Organism: Homo sapiens
Source: Enrichr library Rummagene signatures
Set type: gene sets mined from supplementary tables of open-access papers
Resource: https://rummagene.com/

Labelled up (18):
SIAE, ID3, CASP7, ETV1, KDM5B, ID1, MEGF8, TMEM63C, GRB10, NEBL, ELFN2, STEAP2, PARP9, MAGT1, SORL1, SLC29A4, ABCG1, FAT1

Set: PMC8863481-3758697.f1.docx-2-GENE UP 2
Study: PMC8863481
